microRNA set: HSP90B1
Species: Homo sapiens
Database: miEAA, miRTarBase mature

microRNAs (77):
hsa-miR-1-3p, hsa-miR-6794-5p, hsa-miR-6884-5p, hsa-miR-4450, hsa-miR-6086, hsa-miR-4768-3p, hsa-miR-6132, hsa-miR-92a-3p, hsa-miR-101-3p, hsa-miR-181b-5p, hsa-miR-3175, hsa-miR-4516, hsa-miR-16-5p, hsa-miR-4468, hsa-miR-335-5p, hsa-miR-181c-5p, hsa-miR-6732-5p, hsa-miR-3929, hsa-miR-6125, hsa-miR-5703, hsa-miR-7160-5p, hsa-miR-218-5p, hsa-miR-25-5p, hsa-miR-4278, hsa-miR-130b-3p,
hsa-miR-181a-5p, hsa-miR-6511a-5p, hsa-miR-192-5p, hsa-miR-15a-5p, hsa-miR-1909-3p, hsa-miR-4272, hsa-miR-219b-3p, hsa-miR-484, hsa-miR-3123, hsa-miR-6499-3p, hsa-miR-223-3p, hsa-miR-3915, hsa-miR-6516-5p, hsa-miR-148a-3p, hsa-miR-148b-3p, hsa-miR-6824-5p, hsa-miR-4262, hsa-miR-512-5p, hsa-miR-6789-5p, hsa-miR-128-3p, hsa-miR-3928-3p, hsa-miR-4434, hsa-miR-302f, hsa-miR-6770-5p, hsa-miR-4478,
hsa-miR-485-5p, hsa-miR-4716-3p, hsa-miR-582-5p, hsa-miR-3154, hsa-miR-7154-5p, hsa-miR-455-3p, hsa-miR-665, hsa-miR-152-3p, hsa-miR-181d-5p, hsa-miR-1910-3p, hsa-miR-377-5p, hsa-miR-4695-5p, hsa-miR-658, hsa-miR-3664-3p, hsa-miR-433-3p, hsa-miR-206, hsa-miR-510-5p, hsa-miR-613, hsa-miR-1827, hsa-miR-3179, hsa-miR-6722-3p, hsa-miR-4433a-3p, hsa-miR-4649-3p, hsa-miR-6805-5p, hsa-miR-6836-5p,
hsa-miR-3919, hsa-miR-6878-5p
